GO term: protein kinase activity
Species: Candida parapsilosis CDC317
Database: Gene Ontology annotations
Description: Catalysis of the phosphorylation of an amino acid residue in a protein, usually according to the reaction: a protein + ATP = a phosphoprotein + ADP.
Identifier: GO:0004672
Parent terms: is a kinase activity; is a phosphotransferase activity, alcohol group as acceptor; is a catalytic activity, acting on a protein
Child terms with annotated genes: protein histidine kinase activity (4); protein serine/threonine kinase activity (23); protein serine/threonine/tyrosine kinase activity (1); histidine phosphotransfer kinase activity (1); histone kinase activity (1); cyclin-dependent protein kinase activity (2); protein serine kinase activity (1)
Aspect: molecular function
Evidence codes: IEA electronic annotation

Genes annotated directly: enables, IEA (88):
PHO85, CPAR2_207500, BCK1, CPAR2_301780, GCN2, SWE1, SSN3, CKA2, TPK1, CDC28, CPAR2_602210, CST20, CPAR2_801360, VPS15, RCK2, PAN3, KNS1, CPAR2_602180, CPAR2_212760, HST7, CRK1, CMK2, TPK2, CPAR2_301160, CDC15,
CPAR2_406290, CPAR2_405120, PKC1, CAK1, PRK1, CLA4, KIN2, PBS2, CPAR2_503020, CPAR2_207170, YAK1, HRR25, CMK1, TOR1, CPAR2_211130, IRE1, CPAR2_502490, CPAR2_804940, AKL1, ATG1, PRR2, KSP1, RAD53, SNF1, CBK1,
CPAR2_105560, CPAR2_103760, HOG1, CPAR2_702870, KIN3, MKK2, CPAR2_401830, CKA1, CPAR2_405710, GIN4, CDC7, YCK2, SSK2, SCH9, CPAR2_208870, NPR1, FUN31, CPAR2_804100, CPAR2_211240, PKH3, HRK1, CPAR2_205070, CSK1, CEK2, CPAR2_407630,
CPAR2_207040, CPAR2_404320, CPAR2_302540, MKC1, MPS1, CPAR2_108840, SHA3, CPAR2_107760, CEK1, DBF2, CPAR2_701900, CHK1, STE11

Further genes annotated to more specific terms (8):
- CPAR2_405490 (ATP-binding response regulator)
- NIK1 (Nik1p)
- RIO2 (protein kinase)
- IPL1 (aurora kinase)
- YPD1 (Ypd1p)
- MEC1 (protein kinase)
- SLN1 (Sln1p)
- CPAR2_803300 (protein kinase)
